AT1G24250 binding targets
Arabidopsis thaliana, Plant Cistrome DAP-seq (O'Malley et al. 2016)

Family: Orphan
Product: Paired amphipathic helix (PAH2) superfamily protein
GEO sample: GSM1925616
Assay: DAP-seq on native, methylated leaf genomic DNA
Peaks: 2233
Target rule: peak summit from 1,000 bp upstream to 200 bp downstream of the gene start

Genes with a peak near their start (799):
ABA4, ABCB18, ABCB2, ABCG12, ABCG33, ACC1, ACHT3, ACLA-2, ACLB-1, ACR10, ACS9, ADL6, ADS1, ADS4, AGO2, AGP19, AK-LYS1, AL7, ALB4, ALDH3F1, ALN, AP19, ARI8, ARO4, AT1G01730,
AT1G04200, AT1G04230, AT1G05650, AT1G06270, AT1G06960, AT1G07728, AT1G08005, AT1G08910, AT1G09310, AT1G09510, AT1G09660, AT1G09665, AT1G09900, AT1G10150, AT1G10280, AT1G10410, AT1G14270, AT1G14430, AT1G14890, AT1G16480, AT1G17820, AT1G18270, AT1G18280, AT1G18360, AT1G19397,
AT1G19680, AT1G20220, AT1G21520, AT1G21530, AT1G21780, AT1G21975, AT1G22060, AT1G22067, AT1G22550, AT1G22890, AT1G24010, AT1G24290, AT1G25460, AT1G26208, AT1G26660, AT1G26920, AT1G26921, AT1G28000, AT1G28680, AT1G29500, AT1G29785, AT1G29790, AT1G29880, AT1G30910, AT1G31370,
AT1G31410, AT1G32020, AT1G32030, AT1G33080, AT1G33170, AT1G33930, AT1G35510, AT1G35830, AT1G36675, AT1G36745, AT1G36942, AT1G43020, AT1G44990, AT1G45010, AT1G45163, AT1G47970, AT1G48750, AT1G48990, AT1G49580, AT1G50930, AT1G52140, AT1G52315, AT1G52420, AT1G52630, AT1G52730,
AT1G52855, AT1G53340, AT1G53345, AT1G53690, AT1G54610, AT1G54775, AT1G55210, AT1G56020, AT1G56230, AT1G56540, AT1G58060, AT1G58070, AT1G58248, AT1G59453, AT1G59910, AT1G60240, AT1G61150, AT1G61760, AT1G62030, AT1G63720, AT1G64600, AT1G64625, AT1G65810, AT1G66480, AT1G66780,
AT1G68410, AT1G68420, AT1G68680, AT1G69080, AT1G69130, AT1G69460, AT1G69470, AT1G69526, AT1G70130, AT1G71070, AT1G72620, AT1G73090, AT1G73885, AT1G74050, AT1G74055, AT1G74060, AT1G74790, AT1G75230, AT1G76050, AT1G76240, AT1G76770, AT1G77480, AT1G77500, AT1G77580, AT1G78850,
AT1G79970, AT1G80230, AT1G80280, AT1G80290, AT1G80320, AT2G01010, AT2G01023, AT2G01175, AT2G01275, AT2G01800, AT2G02970, AT2G04400, AT2G05530, AT2G05810, AT2G07687, AT2G08986, AT2G14692, AT2G14760, AT2G14860, AT2G15240, AT2G15420, AT2G16535, AT2G17723, AT2G17880, AT2G18190,
AT2G18970, AT2G20921, AT2G21640, AT2G22340, AT2G22345, AT2G23270, AT2G23400, AT2G23910, AT2G24310, AT2G24700, AT2G26800, AT2G27285, AT2G28625, AT2G28940, AT2G32785, AT2G33051, AT2G33260, AT2G35130, AT2G35345, AT2G35615, AT2G36410, AT2G36500, AT2G37700, AT2G38600, AT2G40802,
AT2G41080, AT2G41170, AT2G42020, AT2G42100, AT2G43260, AT2G43720, AT2G43800, AT2G44130, AT2G44320, AT2G44330, AT2G46160, AT2G47530, AT2G48130, AT3G01710, AT3G02468, AT3G02650, AT3G02750, AT3G02880, AT3G03130, AT3G03140, AT3G04590, AT3G05230, AT3G05260, AT3G05390, AT3G05400,
AT3G05500, AT3G06142, AT3G06670, AT3G08530, AT3G08570, AT3G09980, AT3G10185, AT3G10930, AT3G10986, AT3G11000, AT3G11150, AT3G11210, AT3G11285, AT3G12900, AT3G13760, AT3G13990, AT3G14410, AT3G15010, AT3G15534, AT3G16940, AT3G17620, AT3G17626, AT3G19320, AT3G19330, AT3G19508,
AT3G19895, AT3G19940, AT3G20150, AT3G20898, AT3G21650, AT3G21755, AT3G23300, AT3G23450, AT3G23850, AT3G23860, AT3G24030, AT3G24517, AT3G24710, AT3G24715, AT3G25480, AT3G25795, AT3G26616, AT3G27100, AT3G27110, AT3G27570, AT3G27600, AT3G28610, AT3G29630, AT3G42050, AT3G42148,
AT3G42150, AT3G42660, AT3G44450, AT3G44765, AT3G45220, AT3G45490, AT3G45800, AT3G47180, AT3G49220, AT3G49305, AT3G49744, AT3G49820, AT3G50150, AT3G50720, AT3G52170, AT3G52285, AT3G54085, AT3G54200, AT3G56260, AT3G56270, AT3G57570, AT3G58430, AT3G58800, AT3G58830, AT3G60075,
AT3G60450, AT3G60560, AT3G62080, AT3G66652, AT4G00232, AT4G00234, AT4G01140, AT4G01150, AT4G02220, AT4G02360, AT4G02410, AT4G03100, AT4G03113, AT4G06534, AT4G06599, AT4G08270, AT4G08868, AT4G09440, AT4G10160, AT4G10510, AT4G11290, AT4G11440, AT4G12870, AT4G12940, AT4G12980,
AT4G12990, AT4G13450, AT4G13550, AT4G13820, AT4G14301, AT4G14746, AT4G15120, AT4G15545, AT4G16008, AT4G16100, AT4G16720, AT4G16765, AT4G18280, AT4G18425, AT4G20095, AT4G20200, AT4G21192, AT4G21920, AT4G22214, AT4G22490, AT4G23510, AT4G23740, AT4G24130, AT4G24231, AT4G24840,
AT4G24970, AT4G25920, AT4G26380, AT4G26820, AT4G28000, AT4G28450, AT4G28460, AT4G29030, AT4G29260, AT4G29640, AT4G30470, AT4G31070, AT4G31930, AT4G32120, AT4G33960, AT4G35850, AT4G36610, AT4G36648, AT4G36860, AT4G38710, AT4G39550, AT4G39580, AT4G40045, AT5G01910, AT5G02460,
AT5G02540, AT5G02580, AT5G02890, AT5G03460, AT5G03620, AT5G03668, AT5G04060, AT5G04160, AT5G04267, AT5G06220, AT5G06440, AT5G06700, AT5G06730, AT5G07430, AT5G08250, AT5G08560, AT5G08565, AT5G08760, AT5G11730, AT5G14230, AT5G15790, AT5G15870, AT5G15880, AT5G16010, AT5G16300,
AT5G16330, AT5G17090, AT5G18730, AT5G19060, AT5G19485, AT5G19590, AT5G22355, AT5G22820, AT5G22850, AT5G23460, AT5G23510, AT5G24760, AT5G25360, AT5G26060, AT5G26070, AT5G26114, AT5G26250, AT5G26620, AT5G26630, AT5G26810, AT5G36920, AT5G37140, AT5G37540, AT5G37550, AT5G38396,
AT5G39200, AT5G39600, AT5G40270, AT5G40500, AT5G40790, AT5G42053, AT5G42310, AT5G43440, AT5G43450, AT5G43455, AT5G43460, AT5G45180, AT5G46530, AT5G47330, AT5G47350, AT5G48560, AT5G48710, AT5G49350, AT5G49690, AT5G49700, AT5G51780, AT5G53710, AT5G53720, AT5G53780, AT5G55320,
AT5G55340, AT5G55620, AT5G55980, AT5G56690, AT5G58150, AT5G58160, AT5G58400, AT5G58480, AT5G58495, AT5G58530, AT5G59105, AT5G59210, AT5G59330, AT5G60060, AT5G60310, AT5G60460, AT5G61050, AT5G61090, AT5G61835, AT5G62210, AT5G63480, AT5G64450, AT5G65950, AT5G66211, AT5G66220,
AT5G66230, AT5G66562, AT5G67130, AT5G67220, ATB BETA, AtCaN2, ATGRIP, ATHAL3B, ATU2AF65A, BCAT-1, BCAT4, BDG1, BEN1, BGAL5, BGLU24, BHLH100, BIO1, BLH11, BRI1, BZIP9, CAD9, CAMS1, Cand8, CB5-B, CBL,
CBR, CDC20.2, CER10, CER2, CER4, CESA4, CHX19, CHY1, CID4, CINV1, CIPK9, CLE20, CORI3, CPISCA, CPK28, CPK34, CPL2, CPL5, CRLK1, CRR4, CTC1, CYCD4;1, CYP702A1, CYP705A22, CYP71B5,
CYP77A9, CYP77B1, CYP82C4, CYP86A1, CYP86C1, CYP89A6, CYP96A12, CYP96A4, ddf2, DHNAT1, DOF4.5, DPB, EDA16, EDA4, EDS5, ELC-Like, ELM1, EMB1135, EMB1144, EMB3011, EMB3131, EMB3135, ENDO3, ERD2B, ERF1-3,
ERF12, ERF71, ERG28, ESP, ET2, EXL2, EXO70D2, EXPA10, EXPA11, EXPA21, EXPA9, EXPB2, FHL, FIB1, FKBP13, FLA13, FOLK, FTM1, FUT6, G2484-1, GA2, GAPA, GATA10, GAUT14, GAUT4,
GDH1, GER1, GILP, GL2, GOX2, GPAT4, GPAT7, GPAT8, GRP23, GRX480, GSL12, GUN1, GUT2, HAC12, HB-3, HCF152, HDA6, HEMG2, HEN4, HHP1, HHP2, HIPP21, HR2, HRD, HSL2,
HSP23.6-MITO, HSP60-3A, HTA11, HTA12, HTH, ICME-LIKE1, IPT7, IQD3, IRX14-L, IRX15-L, IRX3, J20, JP630, KCR2, KCS10, KCS12, KNAT3, KOB1, KUP5, LACS9, LAP2, LBD25, LCR11, LCR56, LCR84,
LOX4, LP1, LPR1, LSH9, LTP3, LTP4, LTP5, LTPG1, LTPG2, LUL4, LysoPL2, MEE25, MEE65, MEF9, MEKK3, MES13, MES7, MGT10, MIR157c, MIR839, MIR869, MOT1, MSD1, MTHFR1, MTHFR2,
MYB36, MYB53, MYB6, MYB66, MYB70, MYB73, MYB83, MYB92, NAC036, NAC058, NAGK, NDT1, NEK5, NF-YB2, NF-YC4, NF-YC7, NIP1;2, NIP4;2, NOV, NPGR2, NSH3, OEP16-3, OFP15, ORTHL, PAL1,
PAL2, PANK1, PAP29, PAS1, PAS2, PBL1, PDH-E1 ALPHA, PDK1, PDLP7, PDX1.2, PHO2, PHOS32, PIS1, PKS2, PLDBETA1, PLP3b, PLP8, PMI1, PMT1, PMZ, PnsB5, PP2-B11, PP2-B5, PP2C5, PPI1,
PREP2, PUB39, PYL2, PYL6, QWRF7, RAB18, RABG3c, RALFL22, RALFL5, RAN3, RCI2B, RECQSIM, RER1, RGL1, RIN4, RKD1, RLK902, RLP27, ROP1, RPF2, RPS5B, RR20, RSL2, RSL4, RTFL15,
RUB1, RWA4, RWP1, SAMC1, SAMDC, SCL30, SCL33, SCPL15, scpl29, SCPL45, SD2-5, SDH1-2, SDH6, SDR2, SHM4, SK21, SMO2-1, SNC1, SOT17, SOX, SQP1, SSL1, SSL3, SSR16, STN8,
STR16, STZ, SUB, SUB1, SUC2, SUS4, SUS5, SVB, SYP61, TAF7, TAPX, TCP11, TET5, TGA6, THO5, TIC110, TIFY8, TIM, TLP18.3, TLP5, TLP6, TOM7-2, TPK4, TPR3, TPS02,
TPX1, TRP1, TRX-M4, TTG2, TY1, UBQ9, UGT76E2, UMAMIT36, UNE1, VPS45, VPS46.1, VSR7, WAK1, WLIM2b, WRKY46, WRKY56, WRKY62, XBAT34, XCT, XTH20, XTH32, YLMG1-2, YLS5, ZAT6
